Relations of Homo sapiens COMMD8 in curated interaction databases, through Pathway Commons

COMMD8 interacts with ACTR1A (BioGRID) [PMID 34079125]; AKR1C1 (IntAct/BioGRID) [PMID 21900206]; ATP6V1D (BioGRID) [PMID 26344197]; ATP9A (IntAct/BioGRID) [PMID 28514442, 33961781]; BAG1 (BioGRID) [PMID 34428256]; BOLA1 (IntAct/BioGRID) [PMID 28514442, 33961781]; CASP8 (BioGRID) [PMID 35831314]; CCDC14 (BioGRID) [PMID 24613305]; CCDC22 (IntAct/BioGRID) [PMID 23563313, 26496610, 28514442, 33961781, 35271311, 35831314 and 1 more]; CCDC93 (IntAct/BioGRID) [PMID 25355947, 26496610, 28514442, 33961781, 35271311, 37172566]; CNGA4 (BioGRID) [PMID 33961781]; CNKSR3 (BioGRID) [PMID 33961781]; COG1 (IntAct/BioGRID) [PMID 28514442, 33961781]; COG2 (IntAct/BioGRID) [PMID 28514442, 33961781]; COG3 (IntAct/BioGRID) [PMID 28514442, 33961781]; COG4 (IntAct/BioGRID) [PMID 28514442, 33961781]; COG5 (IntAct/BioGRID) [PMID 28514442, 33961781]; COG6 (IntAct/BioGRID) [PMID 28514442, 33961781]; COG7 (IntAct/BioGRID) [PMID 28514442, 33961781]; COG8 (IntAct/BioGRID) [PMID 28514442, 33961781]; COMMD1 (IntAct/BioGRID/HPRD) [PMID 15799966, 23563313, 28514442, 33961781, 35271311, 35831314 and 1 more]; COMMD10 (IntAct/BioGRID) [PMID 22939629, 28514442, 33961781, 37172566]; COMMD2 (IntAct/BioGRID) [PMID 26344197, 28514442, 33961781, 35271311, 35831314, 37172566]; COMMD3 (IntAct/BioGRID) [PMID 21900206, 22939629, 26186194, 28514442, 30833792, 33961781 and 1 more]; COMMD4 (IntAct/BioGRID) [PMID 26186194, 28514442, 32296183, 33961781, 35271311, 37172566].
COMMD8 interacts with COMMD5 (IntAct/BioGRID) [PMID 26344197, 28514442, 33961781, 37172566]; COMMD6 (IntAct/BioGRID) [PMID 28514442, 33961781, 35271311, 37172566]; COMMD7 (IntAct/BioGRID) [PMID 22939629, 28514442, 33961781, 37172566]; COMMD9 (IntAct/BioGRID) [PMID 28514442, 33961781, 37172566]; CUL1 (IntAct/BioGRID) [PMID 23563313, 35831314]; CUL3 (IntAct/BioGRID) [PMID 23563313, 35831314]; DENND10 (IntAct/BioGRID) [PMID 28514442, 33961781]; E2F6 (IntAct/BioGRID) [PMID 27705803, 28514442, 33961781]; FAM167A (IntAct/BioGRID) [PMID 28514442, 33961781]; HSPA8 (BioGRID) [PMID 32687490]; IKBIP (BioGRID) [PMID 33961781]; INSYN1 (BioGRID) [PMID 33961781]; KIF2B (IntAct/BioGRID) [PMID 28514442, 33961781]; MAPK3 (BioGRID) [PMID 35831314]; MIA2 (BioGRID) [PMID 33961781]; NDUFA4L2 (IntAct/HPRD) [PMID 16169070]; NFKB1 (IntAct/BioGRID) [PMID 15799966]; NUP62 (BioGRID) [PMID 33961781]; ODAD1 (BioGRID) [PMID 33961781]; ODAD3 (IntAct/BioGRID) [PMID 26186194, 28514442, 33961781]; OR13G1 (BioGRID) [PMID 33961781]; PSPC1 (BioGRID) [PMID 35271311]; QSER1 (IntAct/BioGRID) [PMID 28514442, 33961781]; RELA (IntAct/BioGRID) [PMID 15799966]; RELB (IntAct/BioGRID) [PMID 15799966].
COMMD8 interacts with SCLT1 (IntAct/BioGRID) [PMID 26638075]; STMN2 (BioGRID) [PMID 33961781]; SWSAP1 (IntAct) [PMID 31665741]; TFDP1 (IntAct/BioGRID) [PMID 27705803, 28514442, 33961781]; TFDP2 (IntAct/BioGRID) [PMID 28514442, 33961781]; TIPARP (BioGRID) [PMID 35439318]; TMX2 (IntAct/BioGRID) [PMID 21900206]; TRIM72 (BioGRID) [PMID 33961781]; UBB (IntAct/BioGRID) [PMID 28514442, 33961781]; UIMC1 (IntAct/BioGRID) [PMID 28514442, 33961781]; VPS26C (IntAct/BioGRID) [PMID 28514442, 33961781]; VPS29 (IntAct/BioGRID) [PMID 28514442, 33961781, 35271311]; VPS35L (IntAct/BioGRID) [PMID 28514442, 33961781, 35831314, 37172566]; WASHC2C (BioGRID) [PMID 35831314]; ZNF268 (BioGRID) [PMID 33961781]; ZNF474 (IntAct/BioGRID) [PMID 32296183].
COMMD8 is in a complex with CCDC22 (IntAct/CORUM) [PMID 14681455, 15799966, 23563313, 25355947, 28544880, 34943955]; CCDC93 (IntAct/CORUM) [PMID 14681455, 15799966, 25355947, 28544880, 34943955]; COMMD1 (IntAct/CORUM) [PMID 14681455, 15799966, 25355947, 28544880, 34943955]; COMMD10 (IntAct/CORUM) [PMID 14681455, 15799966, 25355947, 28544880, 34943955]; COMMD2 (IntAct/CORUM) [PMID 14681455, 15799966, 25355947, 28544880, 34943955]; COMMD3 (IntAct/CORUM) [PMID 14681455, 15799966, 25355947, 28544880, 34943955]; COMMD4 (IntAct/CORUM) [PMID 14681455, 15799966, 25355947, 28544880, 34943955]; COMMD5 (IntAct/CORUM) [PMID 14681455, 15799966, 25355947, 28544880, 34943955]; COMMD6 (IntAct/CORUM) [PMID 14681455, 15799966, 25355947, 28544880, 34943955]; COMMD7 (IntAct/CORUM) [PMID 14681455, 15799966, 25355947, 28544880, 34943955]; COMMD9 (IntAct/CORUM) [PMID 14681455, 15799966, 25355947, 28544880, 34943955]; CUL1 (CORUM) [PMID 23563313]; CUL3 (CORUM) [PMID 23563313]; DENND10 (IntAct) [PMID 14681455, 15799966, 28544880, 34943955]; VPS26C (IntAct) [PMID 14681455, 15799966, 28544880, 34943955]; VPS29 (IntAct) [PMID 14681455, 15799966, 28544880, 34943955]; VPS35L (IntAct/CORUM) [PMID 14681455, 15799966, 25355947, 28544880, 34943955]; WASHC1 (CORUM) [PMID 25355947]; WASHC2C (CORUM) [PMID 25355947].